Compounds and their targets, Probes & Drugs
Organism: Homo sapiens

PD-140548: CCKBR (antagonist; biochemical pActivity 6.6); CCKAR (antagonist; biochemical pActivity 8.55)
tetronothiodin: CCKBR (antagonist; biochemical pActivity 6.7)
LY-288513: CCKBR (antagonist; biochemical pActivity 7.0); CCKAR (biochemical pActivity 5.19; cellular pActivity 4.7)
LY 288513: CCKBR (antagonist; biochemical pActivity 7.72); CCKAR (biochemical pActivity 4.69)
RP-69758: CCKBR (antagonist; biochemical pActivity 8.0)
RP73870: CCKBR (antagonist; biochemical pActivity 8.0)
AG-041R: CCKBR (antagonist; biochemical pActivity 8.3)
L-365260: CCKBR (antagonist; biochemical pActivity 8.4); CCK (biochemical pActivity 8.23); CCKAR (antagonist; biochemical pActivity 8.09)
JNJ-26070109: CCKBR (antagonist; biochemical pActivity 8.5)
ITRIGLUMIDE: CCKBR (antagonist; biochemical pActivity 8.6; drug target)
PD-135158: CCKBR (antagonist; biochemical pActivity 8.9); CCKAR (antagonist; biochemical pActivity 5.9)
PD-134308: CCKBR (antagonist; biochemical pActivity 9.1); CCKAR (antagonist; biochemical pActivity 5.6)
L-740093: CCKBR (antagonist; biochemical pActivity 9.2); CCKAR (antagonist; biochemical pActivity 5.8)
PD-135666: CCKBR (antagonist; biochemical pActivity 9.82); CCKAR (biochemical pActivity 7.59)
ICX5608995: CCKBR (biochemical pActivity 10.0)
FR-175985: CCKBR (biochemical pActivity 10.06); CCKAR (biochemical pActivity 7.21)
L-736380: CCKBR (biochemical pActivity 10.27); CCKAR (antagonist; biochemical pActivity 6.4)
ICX5608838: CCKBR (biochemical pActivity 4.0); CCKAR (biochemical pActivity 6.51)
LY 219057: CCKBR (biochemical pActivity 6.06); CCKAR (biochemical pActivity 7.38)
PD184212: CCKBR (biochemical pActivity 6.48); CCKAR (biochemical pActivity 5.7)
LOXIGLUMIDE: CCKBR (biochemical pActivity 6.52); CCKAR (antagonist; biochemical pActivity 6.5; cellular pActivity 6.71)
PD-138917: CCKBR (biochemical pActivity 6.76)
Cholecystokinin Octapeptide, desulfated: CCKBR (biochemical pActivity 6.77); CCKAR (biochemical pActivity 7.85)
PD-137337: CCKBR (biochemical pActivity 6.8); CCKAR (biochemical pActivity 5.6)
YM022: CCKBR (biochemical pActivity 7.02); CCKAR (biochemical pActivity 6.84)
ICX5608864: CCKBR (biochemical pActivity 7.18); CCKAR (biochemical pActivity 7.19)
PD184210: CCKBR (biochemical pActivity 7.27); CCKAR (biochemical pActivity 5.8)
LY288513: CCKBR (biochemical pActivity 7.51); CCKAR (biochemical pActivity 4.94)
PD-138916: CCKBR (biochemical pActivity 7.64); CCKAR (biochemical pActivity 6.07)
PD-140723: CCKBR (biochemical pActivity 8.03); CCKAR (biochemical pActivity 6.73)
PH-CBR-2016-001-HVAC-05724-0: CCKBR (biochemical pActivity 8.12); CCKAR (biochemical pActivity 5.13)
PD-170292: CCKBR (biochemical pActivity 8.17); CCKAR (biochemical pActivity 8.92)
PD-135118: CCKBR (biochemical pActivity 8.39); CCKAR (biochemical pActivity 6.02)
tetronothiodin: CCKBR (biochemical pActivity 8.44)
CCK-8: CCKBR (biochemical pActivity 8.89); CCK (biochemical pActivity 9.06); CCKAR (biochemical pActivity 8.14)
FK480: CCKBR (biochemical pActivity 9.4)
CHEMBL1933104: CCKBR (cellular pActivity 6.0); CCKAR (biochemical pActivity 8.02; cellular pActivity 8.3)
Cholecystokinin-9: CCKBR (cellular pActivity 7.12)
ZP3022: CCKBR (cellular pActivity 8.0); GLP1R (cellular pActivity 10.16)
PD200874: CCKBR (cellular pActivity 9.77)
